Relations of Homo sapiens BCL7A in MSigDB transcription factor motif sets, through Pathway Commons

BCL7A has its expression controlled by FOXO3; FOXO4; GTF2A1; GTF2A2; MYOD1; NFE2; NR3C1; NRF1; REPIN1; SP3; SPZ1; SREBF1; STAT3; TCF3; UBP1; ZBTB14; ZEB1.